regulation of microvillus length (GO:0032532)
Mus musculus, miEAA, GO Annotations indirect mature

microRNAs (4):
mmu-miR-669f-3p mmu-miR-495-3p mmu-miR-1192 mmu-miR-1912-3p
